Organism: Bos taurus
Source: Gene Ontology annotations
Aspect: cellular component
Evidence codes: IEA electronic annotation

Genes annotated directly (2):
- MTO1 (mitochondrial tRNA translation optimization 1): part of, IEA
- GTPBP3 (GTP binding protein 3, mitochondrial): part of, IEA

GO term: GTPBP3-MTO1 complex
A protein complex consisting of GTP binding protein 3 (GTPBP3) and mitochondrial tRNA translation optimization 1 (MTO1). The complex catalyzes the formation of 5-taurinomethyluridine at wobble position U34 of mitochondrial tRNAs.
Identifier: GO:7770010
Synonyms: 5-taurinomethyluridine-tRNA synthase
Parent terms: is a transferase complex
